Organism: Homo sapiens
Source: DisGeNET, all sources
Class: Finding

Score 0.1 to 0.3 (25):
DDB2, ERCC2, ERCC3, ERCC4, ERCC5, FGFR1, FLNA, GJA1, GNAS, KRAS, LRP4, LRP5, SMAD4, TONSL, NOTCH3, RPS6KA3, MAP3K7, TBXAS1, XPA, XPC, ABCC9, GJB6, SOST, SLC29A3, ANKH

Disease: Craniofacial hyperostosis
UMLS: C1868085
